# peroxisome biogenesis disorder 4B

Organism: Homo sapiens
Source: Rat Genome Database disease ontology annotations
Evidence codes: IAGP association of genotype and phenotype

A peroxisomal biogenesis disorder that is characterized by the overlapping phenotypes of neonatal adrenoleukodystrophy and infantile Refsum disease and that has material basis in homozygous or compound heterozygous mutation in the PEX6 gene on chromosome 6p21.1, or overexpression of a heterozygous mutation in PEX6 due to allelic expression imbalance resulting from a polymorphism on the mutant allele in the PEX6 3-prime UTR.

Genes annotated directly (1):
- PEX6 (peroxisomal biogenesis factor 6): IAGP from ClinVar; IAGP from OMIM; IAGP from ClinVar PMID:10408779; 8 more

Identifier: DOID:0081433
Synonyms: PBD4B; SCABD1; spinocerebellar ataxia with blindness and deafness 1
Parent terms: is a autosomal dominant disease; is a autosomal recessive disease; is a peroxisomal biogenesis disorder
